oncostatin-M-mediated signaling pathway (GO:0038165)
Homo sapiens, miEAA, GO Annotations indirect mature

microRNAs (189):
hsa-miR-1-3p, hsa-miR-100-3p, hsa-miR-101-3p, hsa-miR-103a-2-5p, hsa-miR-1183, hsa-miR-1208, hsa-miR-1228-3p, hsa-miR-1252-3p, hsa-miR-125a-5p, hsa-miR-125b-5p, hsa-miR-1277-5p, hsa-miR-128-3p, hsa-miR-129-1-3p, hsa-miR-129-2-3p, hsa-miR-1296-5p, hsa-miR-1303, hsa-miR-132-3p, hsa-miR-134-5p, hsa-miR-142-3p, hsa-miR-144-3p, hsa-miR-181b-2-3p, hsa-miR-181b-3p, hsa-miR-184, hsa-miR-190a-3p, hsa-miR-190a-5p,
hsa-miR-190b-5p, hsa-miR-192-5p, hsa-miR-203a-3p, hsa-miR-20b-3p, hsa-miR-21-5p, hsa-miR-2110, hsa-miR-212-3p, hsa-miR-215-5p, hsa-miR-216a-3p, hsa-miR-219b-3p, hsa-miR-223-3p, hsa-miR-223-5p, hsa-miR-2355-3p, hsa-miR-24-3p, hsa-miR-25-3p, hsa-miR-25-5p, hsa-miR-26b-3p, hsa-miR-27a-3p, hsa-miR-27b-3p, hsa-miR-302c-3p, hsa-miR-302f, hsa-miR-30a-5p, hsa-miR-30b-5p, hsa-miR-30c-5p, hsa-miR-30d-5p,
hsa-miR-30e-5p, hsa-miR-3118, hsa-miR-3120-3p, hsa-miR-3130-3p, hsa-miR-3137, hsa-miR-3150a-3p, hsa-miR-3164, hsa-miR-3177-5p, hsa-miR-3189-3p, hsa-miR-3192-5p, hsa-miR-32-5p, hsa-miR-329-3p, hsa-miR-331-5p, hsa-miR-335-5p, hsa-miR-340-5p, hsa-miR-342-3p, hsa-miR-3614-3p, hsa-miR-362-3p, hsa-miR-3622b-5p, hsa-miR-363-3p, hsa-miR-3658, hsa-miR-367-3p, hsa-miR-3681-3p, hsa-miR-3692-3p, hsa-miR-377-5p,
hsa-miR-3908, hsa-miR-3924, hsa-miR-3927-5p, hsa-miR-3941, hsa-miR-3942-5p, hsa-miR-4252, hsa-miR-4271, hsa-miR-4272, hsa-miR-4284, hsa-miR-4292, hsa-miR-4304, hsa-miR-4328, hsa-miR-4420, hsa-miR-4473, hsa-miR-449b-3p, hsa-miR-4501, hsa-miR-450a-2-3p, hsa-miR-451b, hsa-miR-455-3p, hsa-miR-4635, hsa-miR-4650-3p, hsa-miR-4661-5p, hsa-miR-4678, hsa-miR-4703-5p, hsa-miR-4720-3p,
hsa-miR-4725-3p, hsa-miR-4725-5p, hsa-miR-4729, hsa-miR-4760-3p, hsa-miR-4766-3p, hsa-miR-4778-5p, hsa-miR-4782-5p, hsa-miR-4785, hsa-miR-4789-5p, hsa-miR-4804-3p, hsa-miR-4804-5p, hsa-miR-488-5p, hsa-miR-493-3p, hsa-miR-499a-3p, hsa-miR-5003-3p, hsa-miR-5011-5p, hsa-miR-504-5p, hsa-miR-511-3p, hsa-miR-512-3p, hsa-miR-513a-5p, hsa-miR-516b-5p, hsa-miR-520f-3p, hsa-miR-526b-5p, hsa-miR-548a-5p, hsa-miR-548ab,
hsa-miR-548ad-5p, hsa-miR-548ae-5p, hsa-miR-548ak, hsa-miR-548am-5p, hsa-miR-548ap-5p, hsa-miR-548aq-5p, hsa-miR-548ar-5p, hsa-miR-548as-5p, hsa-miR-548au-5p, hsa-miR-548av-5p, hsa-miR-548ay-5p, hsa-miR-548b-5p, hsa-miR-548bb-5p, hsa-miR-548c-5p, hsa-miR-548d-5p, hsa-miR-548h-5p, hsa-miR-548i, hsa-miR-548j-5p, hsa-miR-548k, hsa-miR-548l, hsa-miR-548o-5p, hsa-miR-548p, hsa-miR-548w, hsa-miR-548y, hsa-miR-5589-3p,
hsa-miR-559, hsa-miR-5697, hsa-miR-5706, hsa-miR-590-3p, hsa-miR-603, hsa-miR-6073, hsa-miR-6074, hsa-miR-6083, hsa-miR-6086, hsa-miR-6126, hsa-miR-615-3p, hsa-miR-6499-3p, hsa-miR-6507-3p, hsa-miR-6516-5p, hsa-miR-653-3p, hsa-miR-658, hsa-miR-676-3p, hsa-miR-6760-3p, hsa-miR-6763-5p, hsa-miR-6780b-5p, hsa-miR-6791-5p, hsa-miR-6807-5p, hsa-miR-6810-5p, hsa-miR-6820-3p, hsa-miR-6857-5p,
hsa-miR-6864-5p, hsa-miR-6867-5p, hsa-miR-7-1-3p, hsa-miR-7-2-3p, hsa-miR-767-5p, hsa-miR-7852-3p, hsa-miR-7977, hsa-miR-8054, hsa-miR-8060, hsa-miR-8485, hsa-miR-892a, hsa-miR-92a-3p, hsa-miR-92b-3p, hsa-miR-98-5p
